GO term: protein K6-linked deubiquitination
Species: Drosophila melanogaster
Database: Gene Ontology annotations
Description: A protein deubiquitination process in which a K6-linked ubiquitin chain, i.e. a polymer of ubiquitin formed by linkages between lysine residues at position 6 of the ubiquitin monomers, is removed from a protein.
Identifier: GO:0044313
Parent terms: is a protein deubiquitination
Aspect: biological process
Evidence codes: ISS sequence or structural similarity

Genes annotated directly (1):
- Usp30 (Ubiquitin specific protease 30): involved in, ISS
